GO term: regulation of establishment of bipolar cell polarity
Species: Xenopus tropicalis
Database: Gene Ontology annotations
Description: Any process that modulates the rate, frequency or extent of the establishment of bipolar cell polarity. Bipolar organization is the organization that is a mirror image along an axis from a plane.
Identifier: GO:0061172
Parent terms: is a regulation of establishment of cell polarity
Regulates: regulates establishment of bipolar cell polarity
Aspect: biological process
Evidence codes: IBA biological aspect of ancestor

Genes annotated directly (2):
- ankfn1 (ankyrin repeat and fibronectin type III domain containing 1): involved in, IBA
- ankfn1l (ankyrin repeat and fibronectin type III domain containing 1 like): involved in, IBA
